Pathway: Reelin signaling pathway
Species: Rattus norvegicus
Database: NCI-Nature Pathway Interaction Database, Enrichment Map gene sets
Note: members projected from human orthologs

Genes (26):
Crkl, Rap1a, Arhgef2, Vldlr, Map2k7, Reln, Mapk8ip1, Akt1, Lrpap1, Itgb1, Grin2b, Fyn, Map1b, Cdk5, Dab1, Nck2, Mapk8, Map3k11, Pafah1b1, Cbl, Lrp8, Grin2a, Cdk5r1, Gsk3b, Pik3r1,
Itga3
